Gene set: nail dysplasia
Species: Homo sapiens
Database: Harmonizome dataset HPO Gene-Disease Associations
Description: The presence of developmental dysplasia of the nail. (Human Phenotype Ontology, HP_0002164)
Link: http://compbio.charite.de/hpoweb/showterm?id=HP:0002164
Set type: phenotype
Association: gene-phenotype associations by mapping disease genes to disease phenotypes
Measurement: association by data aggregation

Genes (83):
ABCA1 ALG3 ARX ATL1 ATP2A2 ATR COL17A1 COL7A1 CTC1 CTSK DKC1 DPM1 DSP ECE1 EDA EDAR EFNB1 EOGT EVC EVC2 EZH2 FAM111B FERMT1 FLNA GJB2
GJB6 GLI3 HOXC13 HRAS IFT43 IHH IKBKG IL11RA IL36RN INSR ITGA6 ITGB4 KCTD1 KRT14 KRT17 KRT5 KRT81 KRT83 KRT85 KRT86 LAMA3 LAMB3 LAMC2 LMX1B LPAR6
LRP4 MBTPS2 MPLKIP MSX1 NECTIN1 NHP2 NOP10 NTRK1 ORC1 PLCD1 PLEC PLOD3 POMP PORCN ROR2 RPS6KA3 SAT1 SATB2 SETBP1 SHANK3 SOST TBC1D24 TERC TGM1 TINF2
TP63 TRPS1 TRPV3 UBE2A VEGFC WNT10A WNT5A WRAP53
